# MP:0009397 increased trophoblast giant cell number

Organism: Mus musculus
Source: Enrichr library MGI Mammalian Phenotype 2017
Set type: genes associated with a phenotype

Genes (13):
Il11ra1, Nodal, Itgb7, Txnrd1, THUMPD3-AS1, Bmp5, Syna, Ncoa6, Plac1, Kdm6a, Sox2, Socs3, Dnmt3l
